STAC3 (Homo sapiens): relations recorded in curated interaction databases

STAC3 interacts with ANKLE2 (IntAct/BioGRID) [PMID 26186194, 28514442, 33961781]; ANKRD36 (BioGRID) [PMID 32296183]; BAZ2B (IntAct/BioGRID) [PMID 25416956]; C1orf35 (IntAct/BioGRID) [PMID 21516116, 32296183]; CSNK2A1 (IntAct/BioGRID) [PMID 25416956, 29892012, 32296183]; DDIT4L (IntAct) [PMID 32296183]; DIP2A (IntAct/BioGRID) [PMID 25416956]; EAF1 (IntAct/BioGRID) [PMID 21516116, 32296183]; EAF2 (IntAct/BioGRID) [PMID 27107012]; ENKD1 (IntAct/BioGRID) [PMID 21516116, 32296183]; FAM124A (IntAct/BioGRID) [PMID 25416956]; FAM133A (IntAct/BioGRID) [PMID 25416956, 32296183]; FAM90A1 (IntAct/BioGRID) [PMID 25416956, 32296183]; FAM9A (IntAct/BioGRID) [PMID 32296183]; FGF11 (IntAct/BioGRID) [PMID 32296183]; FGF12 (IntAct/BioGRID) [PMID 32296183]; GAS8 (IntAct/BioGRID) [PMID 32296183]; GIGYF1 (IntAct/BioGRID) [PMID 32296183]; GRB7 (IntAct/BioGRID) [PMID 32296183]; GTF2F1 (IntAct/BioGRID) [PMID 26186194, 28514442]; HMGN2 (IntAct/BioGRID) [PMID 30021884]; HMGXB4 (IntAct/BioGRID) [PMID 32296183]; INO80B (IntAct/BioGRID) [PMID 32296183]; JMJD6 (IntAct/BioGRID) [PMID 23455924]; L3MBTL2 (IntAct/BioGRID) [PMID 25416956, 26871637].
STAC3 interacts with MAB21L3 (IntAct/BioGRID) [PMID 25416956, 31515488, 32296183]; MFAP1 (IntAct/BioGRID) [PMID 32296183]; NKAPD1 (IntAct/BioGRID) [PMID 25416956, 32296183]; NSD3 (IntAct/BioGRID) [PMID 23455924]; PPARA (BioGRID/HPRD) [PMID 16189514, 32296183]; RPL22 (IntAct/BioGRID) [PMID 32296183]; RPL9 (IntAct/BioGRID) [PMID 32296183]; RPL9P7 (IntAct/BioGRID) [PMID 32296183]; RPL9P8 (IntAct/BioGRID) [PMID 32296183]; RPS25 (IntAct/BioGRID) [PMID 32296183]; SOD1 (IntAct) [PMID 32814053]; SPANXN2 (IntAct/BioGRID) [PMID 32296183]; SPANXN3 (IntAct/BioGRID) [PMID 32296183]; SREK1IP1 (IntAct/BioGRID) [PMID 25416956, 32296183]; TCEA2 (IntAct/BioGRID) [PMID 32296183]; TNFAIP8L1 (IntAct/BioGRID) [PMID 32296183]; U2AF2 (IntAct/BioGRID) [PMID 32296183]; VCX2 (BioGRID) [PMID 32296183]; WDR54 (IntAct/BioGRID) [PMID 26186194, 28514442, 33961781]; ZCCHC10 (IntAct/BioGRID/HPRD) [PMID 16189514, 25416956, 32296183]; ZGPAT (IntAct/BioGRID) [PMID 25416956].